Gene list: Regulation of Vasoconstriction (GO:0019229)
Species: Homo sapiens
Database: Enrichr library GO Biological Process 2026
Set type: genes annotated to a Gene Ontology biological process
Resource: http://www.geneontology.org/

Genes (32):
ACE, ACE2, ADM, ADRA1A, ADRA1D, AGT, AGTR1, ATP2B1, AVP, AVPR1A, AVPR1B, AVPR2, BDKRB2, BMPR2, CAV1, ECE1, F2R, FGA, FGB, FGG, ITGA4, ITGA9, ITGB1, KCNMB2, KCNMB4,
OXTR, PER2, SMTNL1, SVEP1, TBXA2R, TRPM4, ZDHHC21
